mitochondrial degradosome
Candida albicans SC5314, Gene Ontology annotations

A mitochondrial protein complex with 3' to 5' exoribonuclease activity that participates in intron-independent turnover and processing of mitochondrial transcripts. In humans, the mitochondrial degradosome is a pentameric complex, and in yeast it exists as a heterodimer.

Identifier: GO:0045025
Synonyms: mtEXO
Parent terms: is a mitochondrial protein-containing complex; is a exoribonuclease complex
Aspect: cellular component
Evidence codes: IBA biological aspect of ancestor

Genes annotated directly (1):
- SUV3 (ATP-dependent RNA helicase): part of, IBA
